Organism: Homo sapiens
Source: DSigDB
Evidence: ChEMBL activity

Targets (1):
- ALDH1A1 (aldehyde dehydrogenase 1 family member A1): Potency 10000.0 nM

Compound: Propyl 4-hydroxybenzoate
